sphingosine biosynthetic process
Aspergillus nidulans FGSC A4, Gene Ontology annotations

The chemical reactions and pathways resulting in the formation of sphingosine (sphing-4-enine), trans-D-erytho-2-amino-octadec-4-ene-1,3-diol, a long chain amino diol sphingoid base that occurs in most sphingolipids in animal tissues.

Identifier: GO:0046512
Synonyms: sphingosine anabolism; sphingosine biosynthesis; sphingosine formation; sphingosine synthesis
Parent terms: is a sphingosine metabolic process; is a diol biosynthetic process; is a sphingoid biosynthetic process
Aspect: biological process
Evidence codes: IBA biological aspect of ancestor; IEA electronic annotation

Genes annotated directly (1):
- ANIA_04405 (sphingolipid delta(4)-desaturase family protein): involved in, IEA

Genes annotated directly: involved in, IBA (5):
ANIA_04245, lcb2, ANIA_10529, ANIA_01176, lcbA
